Organism: Homo sapiens
Source: MSigDB 2026.2.Hs, Human Phenotype Ontology

Members (7):
- IRF6 (interferon regulatory factor 6)
- MME (membrane metalloendopeptidase)
- MSX1 (msh homeobox 1)
- NECTIN1 (nectin cell adhesion molecule 1)
- SERPINC1 (serpin family C member 1)
- TAF11 (TATA-box binding protein associated factor 11)
- TP63 (tumor protein p63)

Gene list: HP_PREGNANCY_EXPOSURE
Pregnancy exposure. Exposure of pregnant women to toxins from any source, such as environmental toxins or chemicals, that may potentially cause problems such as miscarriage, preterm delivery, low birth weight, and, in some cases, developmental delays in infants. [https://orcid.org/0000-0002-6387-4317]
Exact source: HP:0031437
